dorsal aorta development
Danio rerio, FishEnrichr library Phenotype GeneRIF Predicted zscore

Set type: genes predicted for the term from their co-expression with genes already linked to it

Genes (80):
acvrl1, add3a, adgra2, ahr2, angptl2b, aqp1a.1, aqp8a.1, bmp10, cav1, ccdc80, cdh5, cmlc1, cnn2, creb3l2, crip2, dhh, dll4, dusp6, ednraa, egfl7, ehd1b, epas1b, erg, esama, etsrp,
flt1, flt4, fosl2, foxc1a, foxc1b, frem1b, gas6, gata4, gna12a, heg1, hey2, hspa12b, igf2b, il6st, jdp2b, kank2, kdr, kdrl, klf2b, klf6a, ldb2a, loxl3b, ltbp3, macf1a, mafba,
mcamb, mmp14b, msna, msrb3, mvp, myo18ab, myo1cb, notch1b, pdgfrb, popdc2, ptges, rhoua, rock2a, sele, snx5, socs3a, sox18, sox7, spry4, stab2, tek, tfpi2, tgfb1a, tgfb3, tie1,
tll1, tmem88a, tnfrsf1a, trpv4, urp1
